Organism: Homo sapiens
Source: Enrichr library KEA 2015
Set type: substrates of a kinase
Resource: http://amp.pharm.mssm.edu/Enrichr

Genes (24):
SORL1, SH3GL2, PPP1R14B, IRS1, PPP1R14A, GFAP, PPP1R12A, BACE1, CNN3, DPYSL2, MSN, SLC9A1, EEF1A1, LIMK2, LIMK1, ADD1, IRF4, RDX, TNNI3, APP, VIM, EZR, MYL12B, DES

Set: ROCK2
